# Hyperglycemia

Organism: Homo sapiens
Source: miEAA, HMDD precursor

microRNAs (5):
hsa-mir-126, hsa-mir-141, hsa-mir-221, hsa-mir-33b, hsa-mir-485
